# Mhb, Embryonic stem cells

Organism: Homo sapiens
Source: singleCellBase
Tissue: Embryonic stem cells

Markers, PMID 32451506 (2):
FGF8, WNT1

Papers: Modeling neural tube development by differentiation of human embryonic stem cells in a microfluidic WNT gradient
